# GUGUCUU

Organism: Homo sapiens
Source: miEAA, miRBase Seed family mature

microRNAs (1):
- hsa-miR-4711-3p
